# Dilated ventricles (finding)

Organism: Homo sapiens
Source: DisGeNET, all sources
Class: Finding

Score 0.1 to 0.3 (427):
ADORA1, ACTA2, ADAR, ADD3, AHCY, AMPD2, ASNS, RERE, ATP1A1, ATP1A3, ALDH7A1, KIF1A, BMP2, BRCA1, BRCA2, BUB1B, CAV1, CCND2, CDC42, CDK6, CDK8, CHD3, CHD4, ERCC8, CLCN4,
COL3A1, COL4A2, COL6A1, CPT2, CSF1R, CTBP1, CTNNB1, CYP11A1, DAG1, DDX3X, DHCR7, DHCR24, DKC1, DNAH5, DNMT3A, DYRK1A, PHC1, EGF, EIF2S3, EML1, ERCC2, ERCC3, ERCC4, EXT1, FANCA,
FANCC, FANCD2, FANCE, FANCB, FANCF, FANCG, FBN1, FBP1, FKTN, FGFR1, FGFR3, FGFR2, FOXG1, FLI1, FLII, FOS, MTOR, GABRD, DRC4, GBA1, GLB1, GLUL, GNAO1, GRM1, GTF2E2,
HTT, HNRNPU, HRAS, HSD17B4, SNHG14, KRAS, L1CAM, LETM1, MECP2, MEF2C, KMT2A, MOCS1, MOCS2, MT-ATP6, MT-CO1, MT-CO2, MT-CO3, MT-ND1, MT-ND4, MT-ND5, MT-ND6, MT-TF, MT-TH, MT-TL1, MT-TQ,
MT-TS1, MT-TS2, MT-TW, TRIM37, NDN, NDUFA6, NDUFB8, NDUFS2, NFIA, NFIX, OCRL, OPHN1, PAFAH1B1, PARN, PAX6, PCNT, PDGFB, PDGFRB, PDHA1, PIK3CA, PPARG, PPP2CA, PPP2R1A, PPP2R5D, PRNP,
PTCH1, PTEN, QARS1, RAD21, RAD51, RAD51C, RAP1A, RAP1B, RPGR, RPS6KA3, SHH, STIL, SKI, SLC6A9, SLC20A2, SLC25A1, SMO, SNRPN, SON, SOX9, SPAG1, CDKL5, STXBP1, SURF1, TAF1,
TAF13, TBCD, TBCE, TERT, TNNI3, TRPS1, TYROBP, KDM6A, WHCR, NSD2, XRCC2, XRCC4, YY1, YWHAE, MKRN3, ZNF148, RNF113A, TUBA1A, KMT2D, SMC1A, NAA10, EOMES, CUL4B, OFD1, KCNAB2,
CDK13, DCHS1, DNAH11, MPDZ, SUCLA2, AP1S2, HERC2, HERC1, SMC3, CTDP1, AP4M1, XPR1, LARGE1, COPB2, ADGRG1, ZNHIT3, LONP1, PLAA, GABBR2, CEP135, ZEB2, KIAA0753, FIG4, KIF14, MED12,
SLC12A6, SCO2, AKT3, TSFM, MKRN3-AS1, ZMPSTE24, APC2, KATNB1, CCNO, WARS2, EMG1, MAD2L2, SLC9A6, DEAF1, RNASEH2A, AGPAT2, POMT1, MTHFS, CTCF, FARS2, AP4B1, RAI1, CPLX1, CLP1, CIT,
PLPBP, USP18, TREX1, PNKP, NTNG1, CILK1, WDR37, DHX30, RAB18, MAST1, CEP152, IQSEC2, ANKLE2, KANK1, RHOBTB2, VPS13A, BICD2, NCAPD3, CLASP1, SPECC1L, ADNP, AP4E1, TGDS, PIGN, DNAAF11,
SHPK, NPAP1, KIF4A, NIPBL, RTTN, NDUFAF3, SAMHD1, SIN3A, SH2B1, DNAH1, SETBP1, KIFBP, PHGDH, HIBCH, TINF2, BSCL2, CYFIP2, DNAI1, ZBTB11, STK36, INTU, DISC1, HTRA2, OSTM1, SETD2,
UBE2T, ANKRD11, GPSM2, PYCR2, GMPPB, POMT2, TPRKB, MRPS16, TRAPPC12, NME8, MBTPS2, ZMYND10, OTUD6B, RTEL1, FGFRL1, TREM2, TMCO1, MAGEL2, HYDIN, CNNM2, NDE1, DNAAF5, RNF125, CCDC40, FANCL,
ODAD2, RFWD3, DNAAF2, SETD5, FANCI, ASXL2, TRAPPC14, FOXRED1, POMGNT1, CHD7, OSGEP, CCDC88A, CDK5RAP2, NGLY1, VPS11, CPAP, HDAC8, WDR45B, CFAP298, KNL1, MYORG, ARID1B, KIDINS220, COG6, ARHGAP31,
HECW2, CC2D2A, RNF213, ZSWIM6, FANCM, SLC25A19, ZNF335, PRDM16, SLC39A8, IFIH1, NSD1, DNAI2, ACD, FKRP, RNASEH2B, FAT4, ROGDI, SRD5A3, MCPH1, PALB2, SNIP1, EHMT1, SPG11, WDR26, CEP63,
KLHL15, COL18A1, ISCA1, MED25, PUS3, ODAD4, DNAL1, JAM3, RSPH3, BRIP1, RNASEH2C, BLTP1, TRAF7, TMEM107, GFM2, COG8, SLX4, LMNB2, MFSD2A, POMGNT2, CFAP300, DRC2, RSPH1, UBE3B, STRADA,
DRC1, ODAD1, TBCK, IFT43, CHST14, C12orf57, LRRC56, ODAD3, TRAPPC6B, DNAAF1, TANGO2, NADK2, MPLKIP, VPS37A, DNAAF6, B3GLCT, PWAR1, CEP120, TMTC3, DNAAF4, SASS6, ARX, TAPT1, HEPACAM, RSPH9,
PHACTR1, GAS2L2, EBF3, ASPM, SLC13A5, CAVIN1, LAMA1, WDR62, SUMF1, CRB2, SNORD115-1, CCDC39, NEXMIF, MCIDAS, RSPH4A, DNAAF3, DNAJB13, KIF7, DNAAF19, MYMK, GTF2H5, CCDC88C, CRPPA, PWRN1, SNORD116-1,
RNU4ATAC, OCLN

UMLS: C3278923
